Organism: Homo sapiens
Source: MSigDB 2026.2.Hs, GO cellular component

Members (7):
- CIAO2B (cytosolic iron-sulfur assembly component 2B)
- MMS19 (MMS19 cytosolic iron-sulfur assembly component)
- CIAO1 (cytosolic iron-sulfur assembly component 1)
- CIAPIN1 (cytokine induced apoptosis inhibitor 1)
- CIAO3 (cytosolic iron-sulfur assembly component 3)
- CIAO2A (cytosolic iron-sulfur assembly component 2A)
- NDOR1 (NADPH dependent diflavin oxidoreductase 1)

Set: GOCC_CYTOSOLIC_4FE_4S_ASSEMBLY_TARGETING_COMPLEX
cytosolic [4Fe-4S] assembly targeting complex
Exact source: GO:0097361
